Organism: Homo sapiens
Source: miEAA, miRBase Seed family mature

microRNAs (1):
hsa-miR-6854-5p

microRNA set: AGCUCAG
